Organism: Homo sapiens
Source: GTRD 20.06 (part 5 of 6)
Method: at least one ChIP-seq meta-cluster of the factor in the promoter, -1000 to +100 bp from the transcription start site

Bound genes, continued:
NKAIN2, NKAIN3, NKAIN4, NKAP, NKAPD1, NKAPP1, NKILA, NKIRAS1, NKIRAS2, NKPD1, NKRF, NKTR, NKX1-2, NKX2-1, NKX3-2, NKX6-1, NLE1, NLGN1, NLGN2, NLK, NLN, NLRC5, NLRP1, NLRP10, NLRP12,
NLRP14, NLRP3, NLRX1, NMB, NMD3, NME1, NME1-NME2, NME2, NME3, NME4, NME5, NME6, NME7, NME9, NMI, NMNAT2, NMNAT3, NMRAL1, NMRK1, NMT1, NMT2, NMU, NNMT, NOA1, NOB1,
NOC2L, NOC3L, NOC4L, NOCT, NOD1, NOG, NOL10, NOL11, NOL12, NOL3, NOL4L, NOL6, NOL7, NOL8, NOL9, NOLC1, NOM1, NOMO1, NOMO2, NOMO3, NONO, NOP10, NOP14, NOP16, NOP2,
NOP56, NOP58, NOP9, NOPCHAP1, NORAD, NOS1AP, NOS3, NOSIP, NOTCH1, NOTCH2, NOTCH2NLA, NOTCH2P1, NOTCH3, NOTUM, NOX5, NOXA1, NOXO1, NPAS1, NPAS2, NPAS3, NPAT, NPC1, NPC2, NPDC1, NPEPPS,
NPEPPSP1, NPFFR2, NPHP1, NPHP3, NPHP3-ACAD11, NPHP3-AS1, NPHP4, NPIPB2, NPL, NPLOC4, NPM1, NPM3, NPPB, NPPC, NPR1, NPR2, NPR3, NPRL2, NPRL3, NPTN, NPTX1, NPW, NPY1R, NQO1, NQO1-DT,
NQO2, NQO2-AS1, NR0B2, NR1D1, NR1D2, NR1H2, NR1H3, NR2C1, NR2C2, NR2C2AP, NR2E1, NR2F1, NR2F1-AS1, NR2F2, NR2F2-AS1, NR2F6, NR3C1, NR3C2, NR4A1, NR4A2, NR4A3, NR6A1, NRAS, NRAV, NRBF2,
NRBP1, NRDC, NRDE2, NREP, NRG1, NRG2, NRG3, NRGN, NRIP1, NRIP3-DT, NRK, NRL, NRM, NRN1L, NRP1, NRP2, NRROS, NRSN2, NRSN2-AS1, NRTN, NRXN1, NRXN1-DT, NRXN2, NRXN3, NSA2,
NSD1, NSD2, NSD3, NSFL1C, NSG1, NSG2, NSL1, NSMAF, NSMCE1, NSMCE1-DT, NSMCE2, NSMCE4A, NSMF, NSRP1, NSUN2, NSUN3, NSUN4, NSUN5, NSUN6, NSUN7, NT5C, NT5C1A, NT5C2, NT5C3A, NT5DC1,
NT5DC2, NT5DC3, NT5E, NT5M, NTAN1, NTAQ1, NTF3, NTHL1, NTMT1, NTN1, NTN4, NTNG1, NTNG2, NTPCR, NTRAS, NTRK1, NTRK2, NUAK1, NUAK2, NUB1, NUBP2, NUBPL, NUCB1, NUCB1-AS1, NUCB2,
NUCKS1, NUCLEOLIN, NUDC, NUDCD1, NUDCD2, NUDCD3, NUDT1, NUDT14, NUDT16, NUDT16-DT, NUDT16L1, NUDT16L2P, NUDT17, NUDT18, NUDT19, NUDT2, NUDT21, NUDT22, NUDT3, NUDT4, NUDT5, NUDT6, NUDT7, NUDT8, NUDT9,
NUF2, NUFIP1, NUFIP2, NUMA1, NUMBL, NUP107, NUP133, NUP153, NUP155, NUP160, NUP188, NUP205, NUP210L, NUP35, NUP37, NUP42, NUP43, NUP50, NUP50-DT, NUP54, NUP58, NUP62, NUP85, NUP88, NUP98,
NUS1, NUSAP1, NUTF2, NUTM1, NUTM2A-AS1, NUTM2B-AS1, NVL, NXF1, NXN, NXNL2, NXPE3, NXPH3, NXT1, NXT2, NYAP1, OAF, OARD1, OAS2, OAS3, OASL, OASL2P, OAT, OAZ1, OAZ2, OAZ3,
OBI1, OBI1-AS1, OBSCN-AS1, OBSL1, OCEL1, OCIAD1, OCIAD2, OCLN, OCRL, ODAD1, ODAD2, ODAD3, ODAD4, ODC1, ODF1, ODF2, ODF2L, ODR4, OFD1, OGA, OGDHL, OGFOD1, OGFOD2, OGFOD3, OGFR,
OGG1, OGT, OIP5, OIP5-AS1, OLA1, OLFM1, OLFM2, OLFM3, OLFML2A, OLFML2B, OLFML3, OLMALINC, OMA1, ONECUT1, ONECUT2, OOSP1P1, OPA1, OPA3, OPHN1, OPLAH, OPN3, OPRL1, OPTN, OR10J6P, OR1J1,
OR1X1P, OR1X5P, OR7E105P, OR7E14P, OR8B8, OR8J3, ORAI1, ORAI2, ORAI3, ORC1, ORC2, ORC3, ORC4, ORC5, ORC6, ORM1, ORMDL1, ORMDL2, ORMDL3, OS9, OSBP, OSBP2, OSBPL10, OSBPL10-AS1, OSBPL11,
OSBPL1A, OSBPL3, OSBPL5, OSBPL6, OSBPL7, OSBPL9, OSCAR, OSCP1, OSER1, OSER1-DT, OSGEP, OSGEPL1, OSGIN1, OSGIN2, OSMR, OSR1, OSR2, OST4, OSTC, OSTF1, OSTM1, OTOS, OTP, OTUB1, OTUB2,
OTUD1, OTUD3, OTUD4, OTUD5, OTUD6B, OTUD6B-AS1, OTUD7A, OTUD7B, OTULIN, OTULIN-DT, OTULINL, OTX1, OVGP1, OVOL1, OVOS2P, OXA1L, OXA1L-DT, OXCT1, OXLD1, OXR1, OXSM, OXTR, P2RX4, P2RX5, P2RX5-TAX1BP3,
P2RX6, P2RY11, P2RY6, P3H1, P3H2, P3H2-AS1, P3H3, P3H4, P4HA1, P4HA2, P4HA3, P4HB, P4HTM, PA2G4, PAAF1, PABIR1, PABIR2, PABIR3, PABPC1, PABPC1L, PABPC4, PABPC4L, PABPN1, PACC1, PACRG-AS1,
PACRGL, PACS1, PACS2, PACSIN1, PACSIN2, PACSIN3, PADI1, PADI4, PAEP, PAF1, PAFAH1B1, PAFAH1B2, PAFAH1B3, PAFAH2, PAG1, PAGR1, PAH, PAICS, PAIP1, PAIP2, PAIP2B, PAK1, PAK1IP1, PAK2, PAK4,
PALB2, PALD1, PALLD, PALM, PALM2, PALM2AKAP2, PALMD, PALS1, PALS2, PAM, PAM16, PAN2, PAN3, PANK1, PANK1-AS1, PANK2, PANK3, PANK4, PANO1, PANX1, PAOX, PAPLN, PAPOLA, PAPOLG, PAPSS1,
PAPSS2, PAQR3, PAQR4, PAQR6, PAQR8, PAQR9, PAQR9-AS1, PARAIL, PARD3, PARD3B, PARD6A, PARD6B, PARD6G-AS1, PARG, PARGP1, PARK7, PARL, PARM1, PARN, PARP1, PARP10, PARP11, PARP14, PARP16, PARP2,
PARP3, PARP4, PARP6, PARP8, PARP9, PARPBP, PARS2, PASK, PATJ, PATL1, PATL1-DT, PATL2, PATZ1, PAWR, PAX4, PAX6, PAX8, PAX8-AS1, PAX9, PAXBP1, PAXBP1-AS1, PAXIP1, PAXIP1-DT, PBK, PBLD,
PBRM1, PBX1, PBX2, PBX3, PBX4, PBXIP1, PC, PCAT19, PCAT7, PCBD1, PCBD2, PCBP1, PCBP1-AS1, PCBP2, PCBP3, PCBP4, PCCA, PCCB, PCDH1, PCDH10, PCDH10-DT, PCDH17, PCDH18, PCDH20, PCDH7,
PCDH9, PCDHAC1, PCDHB13, PCDHB2, PCDHB3, PCDHGA11, PCDHGB1, PCDHGB2, PCDHGB6, PCDHGB7, PCDHGC3, PCED1B, PCF11, PCGF1, PCGF2, PCGF3, PCGF5, PCGF6, PCID2, PCIF1, PCK1, PCK2, PCLAF, PCLO, PCM1,
PCMT1, PCMTD1, PCMTD2, PCNA, PCNAP4, PCNP, PCNT, PCNX1, PCNX2, PCNX3, PCOLCE, PCOLCE-AS1, PCOLCE2, PCOTH, PCP4, PCSK1, PCSK4, PCSK5, PCSK6, PCSK6-AS1, PCSK7, PCSK9, PCTP, PCYOX1, PCYOX1L,
PCYT1A, PCYT2, PDAP1, PDCD10, PDCD11, PDCD2, PDCD2L, PDCD4, PDCD5, PDCD6, PDCD6IP, PDCD6IPP2, PDCD7, PDCL3, PDE11A, PDE2A, PDE2A-AS1, PDE3A, PDE3B, PDE4A, PDE4C, PDE4D, PDE4D-AS1, PDE4DIP, PDE5A,
PDE6D, PDE7A, PDE7B, PDE7B-AS1, PDE8A, PDE9A, PDF, PDGFA, PDGFA-DT, PDGFB, PDGFC, PDGFD, PDGFRA, PDGFRB, PDHA1, PDHB, PDHX, PDIA3, PDIA4, PDIA5, PDIA6, PDIK1L, PDK1, PDK2, PDK3,
PDK4, PDLIM1, PDLIM2, PDLIM3, PDLIM4, PDLIM5, PDLIM7, PDP1, PDP2, PDPK1, PDPR, PDPR2P, PDRG1, PDS5A, PDS5B, PDSS1, PDSS2, PDXDC1, PDXDC2P, PDXDC2P-NPIPB14P, PDXK, PDXP, PDXP-DT, PDZD11, PDZD2,
PDZD7, PDZD8, PDZD9, PDZK1IP1, PEA15, PEAK1, PEAK3, PEBP4, PEDS1, PEDS1-UBE2V1, PEF1, PEG10, PEG13, PELI1, PELI2, PELI3, PELO, PELO-AS1, PELP1, PELP1-DT, PEMT, PEPD, PER1, PER2, PER3,
PERP, PES1, PET100, PEX1, PEX10, PEX11A, PEX11B, PEX11G, PEX12, PEX13, PEX14, PEX16, PEX19, PEX2, PEX26, PEX3, PEX39, PEX5, PEX6, PEX7, PFAS, PFDN1, PFDN2, PFDN4, PFDN5,
PFDN6, PFKFB2, PFKFB3, PFKFB3-AS1, PFKFB4, PFKL, PFKM, PFKP, PFN1, PFN2, PFN4, PGAM1, PGAM2, PGAM5, PGAP1, PGAP2, PGAP3, PGAP4, PGAP6, PGBD1, PGBD2, PGBD4, PGBD5, PGCKA1, PGD,
PGF, PGLS, PGLS-DT, PGLYRP2, PGM1, PGM2, PGM2L1, PGM3, PGM5P3-AS1, PGP, PGPEP1, PGR, PGRMC1, PGRMC2, PGS1, PHACTR2, PHACTR4, PHAF1, PHAX, PHB1, PHB2, PHC1, PHC2, PHC3, PHETA1,
PHF1, PHF10, PHF11, PHF12, PHF13, PHF14, PHF19, PHF20, PHF20L1, PHF21A, PHF23, PHF24, PHF3, PHF5A, PHF6, PHF7, PHF8, PHGDH, PHIP, PHKA1, PHKA2, PHKB, PHKG1, PHKG2, PHLDA1,
PHLDA1-AS1, PHLDA2, PHLDA3, PHLDB1, PHLDB2, PHLDB3, PHLPP1, PHLPP2, PHOSPHO1, PHOSPHO2, PHPT1, PHRF1, PHTF1, PHTF2, PHYH, PHYHD1, PHYHIP, PHYKPL, PI3, PI4K2A, PI4K2B, PI4KA, PI4KB, PIAS1, PIAS2,
PIAS3, PIAS4, PIBF1, PICALM, PICART1, PICK1, PICSAR, PID1, PIDD1, PIERCE1, PIERCE2, PIEZO1, PIEZO2, PIF1, PIGA, PIGB, PIGBOS1, PIGC, PIGF, PIGG, PIGH, PIGM, PIGN, PIGO, PIGO-AS1,
PIGP, PIGQ, PIGS, PIGT, PIGU, PIGV, PIGW, PIGX, PIGZ, PIH1D1, PIH1D2, PIK3C2A, PIK3C2B, PIK3C3, PIK3CA, PIK3CA-DT, PIK3CB, PIK3CD, PIK3CD-AS2, PIK3IP1, PIK3R1, PIK3R2, PIK3R3, PIK3R4, PIK3R5,
PIKFYVE, PILRA, PILRB, PIM1, PIM3, PIMREG, PIN1, PIN1-DT, PIN4, PINK1, PINLYP, PINX1, PIP4K2A, PIP4K2B, PIP4K2C, PIP4P1, PIP4P2, PIP5K1C, PIP5KL1, PIPOX, PIR, PISD, PITHD1, PITPNA, PITPNA-AS1,
PITPNC1, PITPNM1, PITPNM2, PITPNM3, PITX1, PITX1-AS1, PITX3, PIWIL4, PIWIL4-AS1, PJA1, PJA2, PJVK, PKD1, PKD1L1, PKD1L2, PKD1P6, PKD2, PKIA, PKIB, PKM, PKMP3, PKMYT1, PKN1, PKN2, PKNOX1,
PKP2, PKP3, PKP4, PKP4-AS1, PLA2G12A, PLA2G15, PLA2G4C, PLA2G4D, PLA2G4E-AS1, PLA2G6, PLAA, PLAAT1, PLAAT3, PLAAT4, PLAC8, PLAG1, PLAGL1, PLAGL2, PLAT, PLAU, PLAUR, PLB1, PLBD1, PLBD1-AS1, PLBD2,
PLCB3, PLCD1, PLCD3, PLCD4, PLCE1-AS2, PLCG1, PLCG1-AS1, PLCH1, PLCL1, PLCL2, PLCXD2, PLD1, PLD2, PLD3, PLD5, PLD6, PLEC, PLEK2, PLEKHA1, PLEKHA2, PLEKHA3, PLEKHA4, PLEKHA5, PLEKHA6, PLEKHA7,
PLEKHA8, PLEKHB1, PLEKHB2, PLEKHF1, PLEKHF2, PLEKHG2, PLEKHG3, PLEKHG4, PLEKHG4B, PLEKHG5, PLEKHG7, PLEKHH1, PLEKHH2, PLEKHH3, PLEKHJ1, PLEKHM1, PLEKHM1P1, PLEKHM2, PLEKHM3, PLEKHN1, PLEKHO1, PLEKHO2, PLGRKT, PLIN2, PLIN3,
PLK1, PLK2, PLK3, PLK4, PLLP, PLOD1, PLOD3, PLP1, PLP2, PLPBP, PLPP1, PLPP3, PLPP4, PLPP5, PLPP6, PLPPR1, PLPPR2, PLPPR5, PLRG1, PLS1, PLS3, PLSCR1, PLSCR2, PLSCR3, PLSCR4,
PLTP, PLXDC1, PLXDC2, PLXNA1, PLXNA2, PLXNA4, PLXNB2, PLXNB3, PLXNC1, PLXND1, PM20D2, PMAIP1, PMEL, PMEPA1, PMF1, PMF1-BGLAP, PMFBP1, PML, PMM1, PMP22, PMPCA, PMPCB, PMS1, PMS2, PMS2CL,
PMS2P3, PMS2P4, PMVK, PNCK, PNISR, PNKD, PNKP, PNMA1, PNMA2, PNMA8A, PNMA8C, PNMT, PNN, PNO1, PNP, PNPLA1, PNPLA2, PNPLA3, PNPLA4, PNPLA6, PNPLA7, PNPLA8, PNPO, PNRC1, PNRC1-DT,
PNRC2, POC1A, POC1B-GALNT4, POC5, PODNL1, PODXL, PODXL2, POFUT1, POFUT2, POFUT3, POFUT4, POGK, POGLUT1, POGLUT2, POGLUT3, POGZ, POLA1, POLA2, POLB, POLD1, POLD2, POLD3, POLD4, POLDIP2, POLDIP3,
POLE, POLE2, POLE3, POLE4, POLG, POLG-DT, POLG2, POLH, POLI, POLK, POLL, POLM, POLN, POLQ, POLR1B, POLR1C, POLR1F, POLR1G, POLR1H, POLR1HASP, POLR2B, POLR2C, POLR2D, POLR2E, POLR2F,
POLR2F-AS1, POLR2G, POLR2H, POLR2I, POLR2J, POLR2J2, POLR2J2-UPK3BL1, POLR2J3-UPK3BL2, POLR2J4, POLR2K, POLR2L, POLR2M, POLR3A, POLR3B, POLR3C, POLR3D, POLR3E, POLR3F, POLR3G, POLR3GL, POLR3H, POLR3K, POLRMT, POM121C, POM121L2,
POMGNT1, POMGNT2, POMK, POMP, POMT1, POMT2, POMZP3, PON2, PON3, POP1, POP4, POP5, POP7, POPDC3, PORCN, PORCN-DT, POT1, POU2AF3, POU2F1, POU2F2, POU2F3, POU3F1, POU6F1, PPA1, PPA2,
PPAN, PPAN-P2RY11, PPARA, PPARD, PPARG, PPARGC1A, PPARGC1B, PPAT, PPCDC, PPCS, PPDPF, PPDPFL, PPEF1, PPFIA1, PPFIA2, PPFIA3, PPFIA4, PPFIBP1, PPFIBP2, PPHLN1, PPIA, PPIAP68, PPIB, PPIC, PPID,
PPIE, PPIF, PPIG, PPIH, PPIL1, PPIL2, PPIL3, PPIL4, PPIL6, PPIP5K2, PPL, PPM1A, PPM1B, PPM1D, PPM1E, PPM1F, PPM1G, PPM1H, PPM1J, PPM1K, PPM1K-DT, PPM1L, PPM1M, PPM1N, PPME1,
PPOX, PPP1CA, PPP1CC, PPP1R10, PPP1R11, PPP1R12A, PPP1R12B, PPP1R13B, PPP1R13B-DT, PPP1R13L, PPP1R14A, PPP1R14B, PPP1R14B-AS1, PPP1R15A, PPP1R15B, PPP1R16A, PPP1R18, PPP1R2, PPP1R21, PPP1R26, PPP1R26-AS1, PPP1R35-AS1, PPP1R36, PPP1R37, PPP1R3B,
PPP1R3C, PPP1R3D, PPP1R3E, PPP1R3F, PPP1R3G, PPP1R42, PPP1R7, PPP1R9A, PPP1R9B, PPP2CA, PPP2CB, PPP2R1A, PPP2R1B, PPP2R2A, PPP2R2C, PPP2R2D, PPP2R3A, PPP2R3B, PPP2R3C, PPP2R5A, PPP2R5B, PPP2R5C, PPP2R5D, PPP2R5E, PPP3CA,
PPP3CB, PPP3CB-AS1, PPP3CC, PPP3R1, PPP4C, PPP4R1, PPP4R2, PPP4R3A, PPP4R3B, PPP4R3B-DT, PPP4R3C, PPP4R4, PPP5C, PPP5D1P, PPP6C, PPP6R1, PPP6R2, PPP6R3, PPT1, PPT2, PPT2-EGFL8, PPWD1, PQBP1, PRADC1, PRAF2,
PRAG1, PRAME, PRAME-AS, PRANCR, PRC1, PRCC, PRCD, PRCP, PRDM1, PRDM10, PRDM10-DT, PRDM11, PRDM15, PRDM16, PRDM16-DT, PRDM2, PRDM5, PRDM6, PRDM8, PRDX1, PRDX2, PRDX4, PRDX5, PRECSIT, PRELID1,
PRELID2, PRELID3A, PRELID3B, PRELID3BP5, PREP, PREPL, PREX1, PRH1, PRH1-PRR4, PRICKLE1, PRICKLE2, PRICKLE2-AS3, PRICKLE3, PRIM1, PRIM2, PRIMPOL, PRKAA1, PRKAA2, PRKAB1, PRKAB1-AS1, PRKAB2, PRKACA, PRKACB, PRKAG2, PRKAG3,
PRKAR1A, PRKAR2A, PRKAR2A-AS1, PRKAR2B, PRKCA, PRKCD, PRKCE, PRKCG, PRKCH, PRKCI, PRKCQ, PRKCQ-AS1, PRKCSH, PRKCZ, PRKD2, PRKD3, PRKD3-DT, PRKDC, PRKG1, PRKG1-AS1, PRKG2, PRKG2-AS1, PRKRA, PRKRIP1, PRLR,
PRM3, PRMT1, PRMT2IP, PRMT3, PRMT5, PRMT5-DT, PRMT7, PRMT9, PRNP, PROB1, PROCA1, PROCR, PROKR1, PROM2, PRORP, PRORSD1P, PROS1, PROSER1, PROSER2, PROSER2-AS1, PROSER3, PROX1, PROX1-AS1, PRP4K, PRPF18,
PRPF19, PRPF3, PRPF31, PRPF38A, PRPF38B, PRPF39, PRPF39-DT, PRPF40A, PRPF40B, PRPF6, PRPF8, PRPS1, PRPS2, PRPSAP1, PRPSAP2, PRR11, PRR12, PRR13, PRR14, PRR15, PRR16, PRR29, PRR3, PRR36, PRR4,
PRR5L, PRR7, PRRC1, PRRC2A, PRRC2B, PRRC2C, PRRG4, PRRT1, PRRT1B, PRRT3-AS1, PRRT4, PRRX1, PRSS12, PRSS2, PRSS22, PRSS23, PRSS27, PRSS3, PRSS35, PRSS3P1, PRSS48, PRSS51, PRSS56, PRTFDC1, PRTG,
PRUNE1, PRXL2A, PRXL2B, PRXL2C, PSAP, PSAPL1, PSAT1, PSCA, PSD, PSD2-AS1, PSD3, PSD4, PSEN1, PSEN2, PSENEN, PSG4, PSG8, PSIP1, PSKH1, PSMA1, PSMA2, PSMA3-AS1, PSMA4, PSMA5, PSMA6,
PSMA7, PSMB1, PSMB10, PSMB11, PSMB2, PSMB3, PSMB4, PSMB5, PSMB7, PSMB8, PSMB8-AS1, PSMB9, PSMC1, PSMC2, PSMC3, PSMC3IP, PSMC4, PSMC5, PSMC6, PSMD1, PSMD10, PSMD11, PSMD12, PSMD13, PSMD14,
PSMD14-DT, PSMD2, PSMD3, PSMD4, PSMD5, PSMD6, PSMD7, PSMD7-DT, PSMD8, PSMD9, PSME1, PSME2, PSME3, PSME3IP1, PSMF1, PSMG1, PSMG2, PSMG3, PSMG3-AS1, PSMG4, PSORS1C1, PSPC1, PSPH, PSPN, PSRC1,
PSTK, PSTPIP1, PSTPIP2, PTAFR, PTAR1, PTBP1, PTBP2, PTBP3, PTCD1, PTCD2, PTCD3, PTCH1, PTCH2, PTDSS1, PTDSS2, PTEN, PTER, PTGER1, PTGER2, PTGER3, PTGER4, PTGES, PTGES2, PTGES2-DT, PTGES3,
PTGES3L, PTGES3L-AARSD1, PTGFR, PTGIR, PTGR1, PTGR2, PTGS2, PTH1R, PTHLH, PTK2, PTK2B, PTK6, PTK7, PTMA, PTMS, PTOV1, PTOV1-AS1, PTOV1P1, PTP4A1, PTP4A2, PTP4A3, PTPA, PTPDC1, PTPMT1, PTPN1,
PTPN11, PTPN13, PTPN14, PTPN18, PTPN2, PTPN21, PTPN22, PTPN23, PTPN23-DT, PTPN3, PTPN4, PTPN6, PTPN9, PTPRA, PTPRB, PTPRD, PTPRD-DT, PTPRE, PTPRF, PTPRG, PTPRG-AS1, PTPRH, PTPRJ, PTPRK, PTPRM,
PTPRN, PTPRS, PTPRU, PTPRVP, PTRH1, PTRH2, PTRHD1, PTS, PTTG1IP, PUDP, PUF60, PUM1, PUM2, PURA, PURB, PURG, PURPL, PUS1, PUS10, PUS3, PUS7, PUS7L, PUSL1, PVALB, PVR,
PVRIG, PVT1, PWP1, PWP2, PWWP2A, PWWP2B, PWWP3A, PWWP3B, PXDC1, PXDN, PXMP2, PXMP4, PXN, PXN-AS1, PXT1, PXYLP1, PYCARD, PYCR1, PYCR2, PYCR3, PYGB, PYGO1, PYGO2, PYM1, PYROXD1,
PYROXD2, PYURF, PYY, QARS1, QDPR, QKI, QNG1, QPCT, QPCTL, QRICH1, QRSL1, QSER1, QSOX1, QSOX2, QTGAL, QTMAN, QTRT1, QTRT2, R3HCC1, R3HCC1L, R3HDM1, R3HDM2, R3HDM2-DT, R3HDM4, RAB10,
RAB11A, RAB11B, RAB11B-AS1, RAB11FIP1, RAB11FIP2, RAB11FIP3, RAB11FIP5, RAB12, RAB13, RAB14, RAB15, RAB17, RAB17-DT, RAB18, RAB1A, RAB1B, RAB20, RAB21, RAB22A, RAB23, RAB24, RAB26, RAB27A, RAB27B, RAB29,
RAB2A, RAB2B, RAB30, RAB30-DT, RAB31, RAB32, RAB33B, RAB33B-AS1, RAB34, RAB35, RAB35-AS1, RAB37, RAB38, RAB39A, RAB3A, RAB3C, RAB3D, RAB3GAP1, RAB3GAP2, RAB3IL1, RAB3IP, RAB3IP-DT, RAB40B, RAB40C, RAB42,
RAB4A, RAB4A-AS1, RAB4B, RAB5A, RAB5B, RAB5C, RAB5IF, RAB6A, RAB6B, RAB7A, RAB8A, RAB8B, RAB9A, RAB9B, RABAC1, RABEP1, RABEP2, RABEPK, RABGAP1, RABGAP1L, RABGAP1L-DT, RABGEF1, RABGGTA, RABGGTB, RABIF,
RABL2A, RABL2B, RABL3, RABL6, RAC1, RAC2, RAC3, RACGAP1, RACK1, RAD1, RAD17, RAD18, RAD21, RAD21-AS1, RAD21L1, RAD23A, RAD23B, RAD50, RAD51, RAD51AP1, RAD51AP2, RAD51B, RAD51C, RAD51D, RAD52,
RAD54B, RAD54L, RAD9A, RAD9B, RADIL, RAE1, RAET1E-AS1, RAET1G, RAET1K, RAET1L, RAF1, RAG1, RAG2, RAI1, RAI14, RALA, RALB, RALBP1, RALGAPA1, RALGAPA1P1, RALGAPA2, RALGPS1, RALGPS2, RALY, RAMAC,
RAMP1, RAN, RANBP1, RANBP10, RANBP17, RANBP3, RANBP3-DT, RANBP6, RANBP9, RANGAP1, RANGRF, RAP1A, RAP1B, RAP1GAP, RAP1GAP2-AS1, RAP1GDS1, RAP2A, RAP2B, RAP2C, RAPGEF1, RAPGEF2, RAPGEF3, RAPGEF5, RAPGEF6, RAPGEFL1,
RAPH1, RARA, RARB, RARG, RARRES1, RARS1, RARS2, RASA1, RASA2, RASA4, RASAL2, RASAL2-AS1, RASD1, RASEF, RASGEF1B, RASGEF1C, RASGRF1, RASGRP1, RASGRP2, RASGRP3, RASGRP4, RASIP1, RASL11A, RASSF1, RASSF1-AS1,
RASSF10, RASSF2, RASSF4, RASSF5, RASSF6, RASSF7, RASSF8, RASSF8-AS1, RASSF9, RAVER1, RAVER2, RB1, RB1-DT, RBAK, RBAK-RBAKDN, RBBP4, RBBP5, RBBP6, RBBP7, RBBP8, RBBP9, RBCK1, RBFA, RBFOX2, RBFOX3,
RBIS, RBKS, RBL1, RBL2, RBM10, RBM11, RBM12, RBM12B, RBM12B-DT, RBM14, RBM14-RBM4, RBM15, RBM15-AS1, RBM15B, RBM17, RBM18, RBM19, RBM22, RBM23, RBM24, RBM25, RBM26, RBM26-AS1, RBM3, RBM33,
RBM33-DT, RBM34, RBM38, RBM39, RBM4, RBM42, RBM43, RBM45, RBM47, RBM48, RBM4B, RBM5, RBM6, RBM7, RBM8A, RBMS1, RBMS3, RBMS3-AS3, RBMX, RBMX2, RBMXL1, RBP7, RBPJ, RBPJL, RBPMS,
RBSN, RBX1, RC3H1, RC3H1-DT, RC3H2, RCAN1, RCAN2, RCAN2-DT, RCAN3, RCBTB1, RCBTB2, RCC1, RCC1L, RCC2, RCC2-AS1, RCCD1, RCL1, RCN1, RCN2, RCN3, RCOR1, RCOR3, RCSD1, RDH10, RDH10-AS1,
RDH11, RDH12, RDH13, RDH14, RDH5, RDM1, RDX, RDXP1, RECK, RECQL, RECQL4, RECQL5, REEP1, REEP2, REEP3, REEP4, REEP5, REEP6, REL, REL-DT, RELA, RELB, RELCH, RELL1, RELL2,
RELT, REPIN1, RER1, RERE, RERG, RESF1, REST, RETREG1, RETREG2, RETREG3, RETSAT, REV1, REV3L, REX1BD, REXO2, REXO4, REXO5, RF02164, RFC1, RFC2, RFFL, RFK, RFNG, RFPL2, RFT1,
RFTN1, RFWD3, RFX1, RFX2, RFX3, RFX5, RFX6, RFXANK, RFXAP, RGCC, RGL1, RGL2, RGL3, RGMB, RGMB-AS1, RGP1, RGPD8, RGS10, RGS12, RGS14, RGS16, RGS17, RGS19, RGS20, RGS3,
RGS4, RGS5, RGS6, RGS7, RGS7BP, RGS9, RGS9BP, RHBDD1, RHBDD2, RHBDD3, RHBDF1, RHBDF2, RHBDL2, RHCE, RHEB, RHEBL1, RHNO1, RHOA, RHOB, RHOBTB1, RHOBTB2, RHOBTB2-AS1, RHOBTB3, RHOC, RHOD,
RHOF, RHOG, RHOJ, RHOQ, RHOT1, RHOT2, RHOV, RHOXF1-AS1, RHOXF1P2, RHPN1, RHPN1-AS1, RHPN2, RIBC1, RIBC2, RIC1, RIC8A, RIC8B, RICTOR, RIDA, RIF1, RIGI, RIIAD1, RILP, RILPL1, RILPL2,
RIMKLA, RIMKLB, RIMOC1, RIMS1, RIMS2, RIMS3, RIN1, RIN2, RIN3, RING1, RINT1, RIOK1, RIOK2, RIOK3, RIOX2, RIPK1, RIPK2, RIPK4, RIPOR1, RIT1, RITA1, RLF, RLIG1, RLIM, RLIMP2,
RMC1, RMDN1, RMDN2, RMI1, RMI2, RMND1, RMND5A, RMND5B, RMP24, RMP64, RMRP, RN7SK, RN7SKP11, RN7SKP114, RN7SKP134, RN7SKP152, RN7SKP168, RN7SKP175, RN7SKP193, RN7SKP2, RN7SKP241, RN7SKP276, RN7SKP92, RN7SL1, RN7SL2,
RN7SL208P, RN7SL244P, RN7SL288P, RN7SL3, RN7SL30P, RN7SL346P, RN7SL418P, RN7SL434P, RN7SL444P, RN7SL446P, RN7SL454P, RN7SL45P, RN7SL521P, RN7SL525P, RN7SL538P, RN7SL600P, RN7SL635P, RN7SL672P, RN7SL688P, RN7SL698P, RN7SL713P, RN7SL719P, RN7SL736P, RN7SL760P, RN7SL774P,
RN7SL784P, RN7SL832P, RNA5S12, RNA5SP146, RNA5SP152, RNA5SP155, RNA5SP158, RNA5SP174, RNA5SP21, RNA5SP241, RNA5SP283, RNA5SP333, RNA5SP334, RNA5SP40, RNA5SP456, RNA5SP478, RNA5SP481, RNA5SP492, RNA5SP531, RNA5SP86, RNA5SP89, RNASE11, RNASE4, RNASEH1, RNASEH1-DT,
RNASEH2A, RNASEH2B, RNASEK, RNASEK-C17orf49, RNASEL, RNASET2, RND1, RND2, RND3, RNF10, RNF103, RNF103-CHMP3, RNF11, RNF111, RNF113A, RNF114, RNF115, RNF121, RNF122, RNF123, RNF126, RNF128, RNF13, RNF130, RNF135,
RNF138, RNF138P2, RNF139, RNF139-DT, RNF14, RNF141, RNF144B, RNF145, RNF146, RNF149, RNF150, RNF152, RNF157, RNF157-AS1, RNF166, RNF167, RNF168, RNF169, RNF170, RNF175, RNF180, RNF181, RNF182, RNF185, RNF19A,
RNF19B, RNF2, RNF20, RNF207, RNF212, RNF213, RNF213-AS1, RNF214, RNF215, RNF216, RNF216P1, RNF217, RNF217-AS1, RNF220, RNF224, RNF225, RNF227, RNF24, RNF25, RNF26, RNF31, RNF32, RNF32-DT, RNF34, RNF38,
RNF39, RNF40, RNF41, RNF43, RNF44, RNF5, RNF6, RNFT1, RNFT1-DT, RNFT2, RNGTT, RNH1, RNLS, RNMT, RNPC3, RNPC3-DT, RNPEP, RNPEPL1, RNPS1, RNU1-1, RNU1-2, RNU1-38P, RNU1-88P, RNU11, RNU12,
RNU2-17P, RNU2-2, RNU2-37P, RNU2-51P, RNU2-63P, RNU4-15P, RNU4-2, RNU4-41P, RNU4-63P, RNU4-73P, RNU4ATAC, RNU4ATAC18P, RNU5E-6P, RNU6-1, RNU6-1003P, RNU6-1068P, RNU6-1160P, RNU6-117P, RNU6-1231P, RNU6-1236P, RNU6-126P, RNU6-1299P, RNU6-1300P, RNU6-1309P, RNU6-1327P,
RNU6-178P, RNU6-190P, RNU6-2, RNU6-237P, RNU6-242P, RNU6-293P, RNU6-295P, RNU6-40P, RNU6-430P, RNU6-471P, RNU6-606P, RNU6-693P, RNU6-7, RNU6-709P, RNU6-728P, RNU6-784P, RNU6-8, RNU6-826P, RNU6-833P, RNU6-841P, RNU6-921P, RNU6-927P, RNU6-92P, RNU6-951P, RNU6-975P,
RNU6-993P, RNU6-999P, RNU6ATAC, RNU7-11P, RNU7-140P, RNU7-160P, RNU7-174P, RNU7-195P, RNVU1-14, RNVU1-15, RNVU1-19, RNVU1-21, RNVU1-27, RNVU1-28, RNVU1-31, RNVU1-6, RNVU1-7, RNY1, RNY3, RNY4, RO60, ROBO1, ROBO2, ROBO3, ROBO4,
ROCK1, ROCK1P1, ROCK2, ROGDI, ROM1, ROMO1, ROPN1L, ROR1, RORB, RORC, RP1, RP2, RP9, RP9P, RPA1, RPA2, RPA3, RPAIN, RPAP1, RPAP2, RPAP3, RPE, RPEL1, RPF1, RPF2,
RPGR, RPGRIP1, RPGRIP1L, RPH3A, RPH3AL, RPIA, RPL10, RPL10A, RPL10P13, RPL10P15, RPL12, RPL12P10, RPL13, RPL13A, RPL13P5, RPL14, RPL14P3, RPL15, RPL17, RPL17-C18orf32, RPL17P30, RPL18, RPL18A, RPL19, RPL21,
RPL21P18, RPL21P25, RPL21P29, RPL22, RPL22L1, RPL23, RPL23A, RPL23AP21, RPL23AP5, RPL23AP7, RPL23AP79, RPL23AP8, RPL23AP82, RPL24, RPL26, RPL26L1, RPL26L1-AS1, RPL26P8, RPL27, RPL27A, RPL27P12, RPL28, RPL3, RPL30, RPL32,
RPL32P3, RPL34, RPL34-DT, RPL35, RPL35A, RPL35AP4, RPL36, RPL36A, RPL36A-HNRNPH2, RPL36AL, RPL37, RPL37A, RPL37A-DT, RPL37AP9, RPL38, RPL39, RPL4, RPL41, RPL5, RPL5P24, RPL5P28, RPL6, RPL7, RPL7A, RPL7AP12,
RPL7AP82, RPL7L1, RPL7P29, RPL8, RPL9, RPLP0, RPLP0P2, RPLP1, RPLP2, RPN1, RPN2, RPP14, RPP21, RPP25, RPP25L, RPP30, RPP38, RPP38-DT, RPP40, RPPH1, RPRD1A, RPRD1B, RPRD2, RPRM, RPS10,
RPS10-NUDT3, RPS11, RPS12, RPS13, RPS13P4, RPS13P8, RPS14P6, RPS15, RPS15A, RPS16, RPS17, RPS18, RPS19, RPS19BP1, RPS2, RPS20, RPS20P23, RPS20P28, RPS20P29, RPS20P31, RPS21, RPS21-DT, RPS23, RPS23P10, RPS24,
RPS25, RPS26, RPS27, RPS27A, RPS27AP4, RPS27L, RPS27P30, RPS28, RPS29, RPS2P29, RPS2P34, RPS2P37, RPS2P57, RPS3, RPS3A, RPS4X, RPS4XP16, RPS5, RPS5P5, RPS6, RPS6KA1, RPS6KA2, RPS6KA4, RPS6KA5, RPS6KA6,
RPS6KB1, RPS6KB2, RPS6KL1, RPS7, RPS8, RPS8P5, RPS9, RPSA, RPSAP31, RPSAP71, RPTOR, RPUSD1, RPUSD2, RPUSD3, RPUSD4, RRAGA, RRAGB, RRAGC, RRAGC-DT, RRAGD, RRAS, RRAS2, RRBP1, RREB1, RRM1,
RRM2, RRM2B, RRP1, RRP12, RRP15, RRP1B, RRP36, RRP7A, RRP7BP, RRP8, RRP9, RRS1, RRS1-DT, RSAD1, RSBN1, RSBN1L, RSF1, RSKR, RSL24D1, RSPH14, RSPH3, RSPO3, RSPRY1, RSRC1, RSRC2,
RSRP1, RSU1, RTBDN, RTCA, RTCB, RTEL1, RTEL1-TNFRSF6B, RTF1, RTF2, RTKN, RTKN2, RTL10, RTL5, RTL8B, RTL8C, RTL9, RTN1, RTN2, RTN4, RTN4IP1, RTN4R, RTN4RL1, RTN4RL2, RTP3, RTRAF,
RTTN, RUBCN, RUFY1, RUFY2, RUFY3, RUFY4, RUMY1, RUMY2, RUNDC1, RUNDC3B, RUNX1T1, RUNX2, RUSC1, RUSC1-AS1, RUSC2, RUSF1, RUSF1-DT, RUVBL1, RUVBL1-AS1, RUVBL2, RWDD1, RWDD2A, RWDD2B, RWDD3, RWDD3-DT,
RWDD4, RXRA, RXRB, RXYLT1, RYK, RYR2, S100A1, S100A10, S100A11, S100A13, S100A14, S100A16, S100A2, S100A3, S100A4, S100A5, S100A6, S100A9, S100PBP, S100Z, S1PR1, S1PR2, S1PR5, SAA1, SAA2,
SAA2-SAA4, SAAL1, SAC3D1, SACK1A, SACK1C, SACK1D, SACK1E, SACK1F, SACK1G, SACM1L, SACS, SAE1, SAFB, SAFB2, SAG, SAGE1, SALL2, SAMD10, SAMD11, SAMD12, SAMD14, SAMD15, SAMD4A, SAMD4B, SAMD5,
SAMD8, SAMHD1, SAMM50, SAMMSON, SAMTOR, SANBR, SAP130, SAP18, SAP30, SAP30-DT, SAP30BP, SAP30BP-AS1, SAP30L, SAP30L-AS1, SAPCD1, SAPCD2, SAR1A, SARAF, SARNP, SARS1, SARS2, SART1, SART3, SASH1, SASS6,
SAT1, SAT1-DT, SAT2, SATB1, SATB2, SATB2-AS1, SAV1, SAXO1, SAXO2, SAXO3, SAXO5, SAXO6, SAYSD1, SBDS, SBDSP1, SBF1, SBF2, SBF2-AS1, SBNO1, SBNO1-AS1, SBNO2, SBSN, SC5D, SCAANT1, SCAF1,
SCAF11, SCAF4, SCAF8, SCAI, SCAMP1, SCAMP1-AS1, SCAMP2, SCAMP3, SCAMP4, SCAMP5, SCAND1, SCAND3, SCAND3-AS1, SCAP, SCAPER, SCARA5, SCARB1, SCARB2, SCARF1, SCARNA13, SCARNA16, SCARNA17, SCARNA2, SCCPDH, SCD,
SCD5, SCFD1, SCFD2, SCG2, SCG5, SCGB1C2, SCIRT, SCLT1, SCLY, SCMH1, SCMH1-DT, SCML1, SCN1B, SCN3B, SCN4B, SCN5A, SCN8A, SCN9A, SCNN1A, SCNN1D, SCNN1G, SCO1, SCO2, SCOC, SCP2,
SCPEP1, SCRIB, SCRN1, SCRN2, SCRN3, SCTR-AS1, SCUBE1-AS1, SCUBE2, SCUBE3, SCYL1, SCYL2, SCYL3, SDAD1, SDAD1P1, SDC1, SDC2, SDC3, SDC4, SDCBP, SDCBP2, SDCBP2-AS1, SDCCAG8, SDE2, SDF2, SDF2L1,
SDF4, SDHA, SDHAF1, SDHAF2, SDHAF3, SDHAP1, SDHAP2, SDHAP3, SDHAP4, SDHB, SDHD, SDK1, SDK1-AS1, SDK2, SDR16C5, SDR39U1, SDR42E1, SDSL, SEC11A, SEC11C, SEC13, SEC14L1, SEC14L2, SEC14L5, SEC16A,
SEC1P, SEC22A, SEC22B, SEC22C, SEC23A, SEC23A-AS1, SEC23B, SEC23IP, SEC24A, SEC24B, SEC24B-AS1, SEC24C, SEC24D, SEC31A, SEC31B, SEC61A1, SEC61A2, SEC61B, SEC61G, SEC61G-DT, SEC62, SEC63, SEC63P2, SECISBP2, SECISBP2L,
SEH1L, SEL1L, SEL1L2, SEL1L3, SELENOF, SELENOH, SELENOI, SELENOK, SELENOM, SELENON, SELENOO, SELENOOLP, SELENOS, SELENOT, SELENOW, SELPLG, SEM1, SEMA3B, SEMA3C, SEMA3D, SEMA3F, SEMA4A, SEMA4B, SEMA4C, SEMA4D,
SEMA4F, SEMA4G, SEMA5A, SEMA5B, SEMA6A, SEMA6B, SEMA6C, SEMA6D, SEMA7A, SENP1, SENP2, SENP3, SENP5, SENP7, SEPHS1, SEPSECS, SEPTIN1, SEPTIN10, SEPTIN11, SEPTIN2, SEPTIN3, SEPTIN4, SEPTIN4-AS1, SEPTIN5, SEPTIN6,
SEPTIN7, SEPTIN7-DT, SEPTIN7P1, SEPTIN7P13, SEPTIN7P2, SEPTIN7P6, SEPTIN7P7, SEPTIN7P9, SEPTIN8, SEPTIN9, SEPTIN9-DT, SERAC1, SERBP1, SERF2, SERGEF, SERHL2, SERINC1, SERINC2, SERINC3, SERINC4, SERINC5, SERP1, SERPINA1, SERPINB1, SERPINB11,
SERPINB6, SERPINB8, SERPINB9, SERPINC1, SERPINE1, SERPINE2, SERPINF1, SERPINH1, SERPINI1, SERTAD2, SERTAD3, SERTAD3-AS1, SERTAD4, SESN1, SESN2, SESN3, SESTD1, SET, SETBP1, SETD1A, SETD1B, SETD2, SETD3, SETD4, SETD5,
SETD6, SETD9, SETDB1, SETDB2, SETMAR, SETX, SEZ6, SEZ6L, SEZ6L2, SF1, SF3A1, SF3A2, SF3A3, SF3B1, SF3B2, SF3B3, SF3B4, SF3B5, SF3B6, SFI1, SFMBT1, SFN, SFR1, SFRP4, SFSWAP,
SFT2D1, SFT2D2, SFT2D3, SFTA2, SFTA3, SFTPB, SFXN1, SFXN2, SFXN4, SFXN5, SGCB, SGCE, SGIP1, SGK1, SGK3, SGMS1, SGMS2, SGO1, SGO2, SGPP1, SGSH, SGSM1, SGSM2, SGSM3, SGTA,
SGTB, SH2B1, SH2B2, SH2B3, SH2D2A, SH2D3A, SH2D3C, SH2D4A, SH2D5, SH2D6, SH2D7, SH3BGR, SH3BGRL, SH3BGRL2, SH3BGRL3, SH3BP1, SH3BP2, SH3BP4, SH3BP5, SH3BP5L, SH3D19, SH3GL1, SH3GLB1, SH3GLB2, SH3KBP1,
SH3PXD2A, SH3PXD2A-AS1, SH3PXD2B, SH3RF1, SH3RF2, SH3TC1, SH3TC2, SH3TC2-DT, SH3YL1, SHANK2, SHARPIN, SHB, SHBG, SHC1, SHC3, SHC4, SHCBP1, SHF, SHFL, SHISA2, SHISA3, SHISA4, SHISA5, SHISAL1, SHKBP1,
SHLD1, SHLD2, SHLD2P1, SHLD3, SHMT1, SHMT2, SHOC2, SHOX2, SHPK, SHPRH, SHQ1, SHROOM1, SHROOM2, SHROOM3, SHROOM4, SHTN1, SIAH1, SIAH2, SIDT1, SIDT2, SIGIRR, SIGLEC15, SIGMAR1, SIK2, SIK3,
SIKE1, SIL1, SIMC1, SIN3A, SIN3B, SINHCAF, SIPA1, SIPA1L1, SIPA1L3, SIRAL1, SIRAL2, SIRT1, SIRT3, SIRT4, SIRT5, SIRT6, SIRT7, SIVA1, SIX1, SIX2, SIX4, SIX5, SKA1, SKA2, SKA3,
SKAP2, SKI, SKIC2, SKIC3, SKIC8, SKIDA1, SKIL, SKOR1-AS1, SKP1, SKP2, SLA, SLAIN1, SLAIN2, SLAMF9, SLBP, SLC10A3, SLC10A7, SLC11A1, SLC11A2, SLC12A2, SLC12A2-DT, SLC12A4, SLC12A5-AS1, SLC12A6, SLC12A8,
SLC12A9, SLC12A9-AS1, SLC14A1, SLC15A3, SLC16A10, SLC16A13, SLC16A2, SLC16A3, SLC16A5, SLC16A6, SLC16A7, SLC16A9, SLC17A5, SLC17A9, SLC18B1, SLC19A2, SLC19A3, SLC1A3, SLC1A4, SLC1A5, SLC20A1, SLC20A2, SLC22A11, SLC22A15, SLC22A23,
SLC22A3, SLC22A31, SLC22A4, SLC22A5, SLC23A2, SLC24A1, SLC25A1, SLC25A10, SLC25A11, SLC25A12, SLC25A13, SLC25A14, SLC25A15, SLC25A16, SLC25A17, SLC25A19, SLC25A20, SLC25A22, SLC25A23, SLC25A24, SLC25A25, SLC25A26, SLC25A27, SLC25A28, SLC25A29,
SLC25A3, SLC25A30, SLC25A32, SLC25A33, SLC25A35, SLC25A36, SLC25A37, SLC25A38, SLC25A39, SLC25A4, SLC25A40, SLC25A42, SLC25A43, SLC25A44, SLC25A45, SLC25A46, SLC25A47, SLC25A48, SLC25A5, SLC25A5-AS1, SLC25A51, SLC26A11, SLC26A2, SLC26A4, SLC26A6,
SLC26A8, SLC27A1, SLC27A2, SLC27A4, SLC27A5, SLC28A2-AS1, SLC29A1, SLC29A2, SLC29A3, SLC2A1, SLC2A11, SLC2A14, SLC2A4, SLC2A4RG, SLC2A6, SLC2A8, SLC30A1, SLC30A4, SLC30A5, SLC30A6, SLC30A6-DT, SLC30A7, SLC31A2, SLC33A1, SLC33A2,
SLC34A1, SLC34A2, SLC35A1, SLC35A2, SLC35A3, SLC35A4, SLC35A5, SLC35B1, SLC35B2, SLC35B3, SLC35B4, SLC35C1, SLC35D1, SLC35D2, SLC35D4, SLC35E1, SLC35E2B, SLC35E3, SLC35E4, SLC35F2, SLC35F3, SLC35F5, SLC35F6, SLC35G1, SLC35G2,
SLC35H1, SLC36A1, SLC36A4, SLC37A1, SLC37A2, SLC37A3, SLC37A4, SLC38A1, SLC38A10, SLC38A2, SLC38A2-AS1, SLC38A4, SLC38A4-AS1, SLC38A7, SLC38A9, SLC39A1, SLC39A10, SLC39A11, SLC39A13, SLC39A13-AS1, SLC39A14, SLC39A3, SLC39A4, SLC39A6, SLC39A7

Factor: CDKN1B (cyclin dependent kinase inhibitor 1B)
